PMC9538974-JCB 202111137 TableS3.xlsx-AD16 EX527 Down Genes GO BP-Unnamed 105
Homo sapiens, Enrichr library Rummagene signatures

Study: PMC9538974
Set type: gene sets mined from supplementary tables of open-access papers
Resource: https://rummagene.com/

Labelled down (13):
- AADAT (aminoadipate aminotransferase)
- ELOVL3 (ELOVL fatty acid elongase 3)
- SFRP4 (secreted frizzled related protein 4)
- PFN2 (profilin 2)
- PODN (podocan)
- ALPL (alkaline phosphatase, biomineralization associated)
- HEXIM1 (HEXIM P-TEFb complex subunit 1)
- LRRC4 (leucine rich repeat containing 4)
- NMB (neuromedin B)
- PIGK (phosphatidylinositol glycan anchor biosynthesis class K)
- MDFI (MyoD family inhibitor)
- SHOX2 (SHOX homeobox 2)
- SEC11A (SEC11 homolog A, signal peptidase complex subunit)
